# PIP(18:1(11Z)/20:3(8Z,11Z,14Z))

Organism: Homo sapiens
Source: Harmonizome dataset HMDB Metabolites of Enzymes
Set type: metabolite
Association: protein-metabolite associations by manual literature curation
Measurement: association by literature curation

Genes (80):
ACAP1, ASAP1, ATP10A, ATP10B, ATP10D, ATP11A, ATP11B, ATP11C, ATP8A1, ATP8A2, ATP8B1, ATP8B2, ATP8B3, ATP8B4, ATP9A, CAVIN2, INPP5D, INPPL1, PIGA, PIGB, PIGC, PIGF, PIGG, PIGH, PIGL,
PIGM, PIGN, PIGO, PIGQ, PIGS, PIGT, PIGU, PIGV, PIGW, PIGX, PIGY, PIGZ, PIK3C3, PIK3CA, PIK3CB, PIK3CD, PIK3CG, PIP4P1, PIP4P2, PISD, PITPNA, PITPNB, PITPNC1, PITPNM1, PITPNM2,
PITPNM3, PLA1A, PLCB1, PLCB2, PLCB3, PLCB4, PLCD1, PLCD3, PLCD4, PLCE1, PLCG1, PLCG2, PLCH1, PLCH2, PLCXD1, PLCXD2, PLCXD3, PLCZ1, PLEKHA8, PLSCR1, PLSCR2, PLSCR3, PLSCR4, PLSCR5, PLTP,
PREX1, PTDSS1, PTDSS2, PTEN, TPTE2

Link: http://www.hmdb.ca/metabolites/HMDB09966
